Set: EPHA10
Species: Homo sapiens
Database: Harmonizome dataset Pathway Commons Protein-Protein Interactions
Description: EPH receptor A10. Ephrin receptors, the largest subfamily of receptor tyrosine kinases (RTKs), and their ephrin ligands are important mediators of cell-cell communication regulating cell attachment, shape, and mobility in neuronal and epithelial cells (Aasheim et al., 2005 [PubMed 15777695]). See MIM 179610 for additional background on Eph receptors and ephrins.[supplied by OMIM, Mar 2008] (NCBI Entrez Gene Database, 284656)
Link: http://www.ncbi.nlm.nih.gov/gene/284656
Set type: interacting protein
Association: protein-protein associations from low-throughput or high-throughput protein-protein interaction data
Measurement: association by data aggregation

Genes (10):
- EFNA2 (ephrin A2)
- RHOA (ras homolog family member A)
- EFNA5 (ephrin A5)
- EFNA1 (ephrin A1)
- VAV3 (vav guanine nucleotide exchange factor 3)
- EFNA3 (ephrin A3)
- EFNA4 (ephrin A4)
- VAV2 (vav guanine nucleotide exchange factor 2)
- RAC1 (Rac family small GTPase 1)
- NGEF (neuronal guanine nucleotide exchange factor)
